Organism: Mus musculus
Source: Mouse Genome Informatics, Mammalian Phenotype annotations of single-gene genotypes

Genes whose perturbation gives this phenotype (12):
- b2b2153.2Clo: b2b2153.2Clo/b2b2153.2Clo
- b2b2153Clo: b2b2153Clo/b2b2153Clo
- Col2a1 (collagen, type II, alpha 1): Col2a1<tm1.1Ksec>/Col2a1<tm1.1Ksec> PMID:20730911; Col2a1<tm1.1Ksec>/Col2a1<+> PMID:20730911
- Dst (dystonin): Dst<dt-J>/Dst<dt-J> PMID:16087202
- Dvl3 (dishevelled segment polarity protein 3): Dvl3<b2b2866Clo>/Dvl3<b2b2866Clo>
- Hesx1 (homeobox gene expressed in ES cells): Hesx1<tm1Icar>/Hesx1<tm1Icar> PMID:9620767
- Inhba (inhibin beta-A): Inhba<tm2Zuk>/Inhba<tm2Zuk> PMID:10932194; Inhba<tm1Zuk>/Inhba<tm2Zuk> PMID:10932194
- L1cam (L1 cell adhesion molecule): L1cam<tm1Mtei>/Y PMID:9354804; L1cam<tm1Sor>/Y PMID:9427628
- Mks1 (MKS transition zone complex subunit 1): Mks1<hlb614>/Mks1<hlb614> PMID:21045211
- Nrtn (neurturin): Nrtn<tm1Jmi>/Nrtn<tm1Jmi> PMID:10069332
- Pitx2 (paired-like homeodomain transcription factor 2): Pitx2<tm1Kki>/Pitx2<tm1Kki> PMID:10572050
- Slc39a13 (solute carrier family 39 (metal ion transporter), member 13): Slc39a13<tm1Thir>/Slc39a13<tm1Thir> PMID:18985159

Phenotype: enophthalmos
recession of the eyeball within the orbit
Identifier: MP:0006198
Synonyms: deep-set eyes; enopthalmia; sunken eyes
Parent terms: is a abnormal eye distance/ position
